Organism: Mus musculus
Source: TransmiR v3, ChIP-seq

Level 1: binding at a predicted promoter (15):
mmu-mir-101c, mmu-mir-106b, mmu-mir-138-2, mmu-mir-1970b, mmu-mir-25, mmu-mir-26b, mmu-mir-3086, mmu-mir-3965, mmu-mir-5627, mmu-mir-6345, mmu-mir-6902, mmu-mir-7003, mmu-mir-7054, mmu-mir-7240, mmu-mir-93

Level 2: binding at a promoter supported by high-throughput data (9):
- mmu-mir-546
- mmu-mir-26a-2
- mmu-mir-3064
- mmu-mir-3473e
- mmu-mir-7670
- mmu-mir-709
- mmu-mir-3088
- mmu-mir-7070
- mmu-mir-707

Transcription factor: Foxk2 (forkhead box K2)
